Organism: Dictyostelium discoideum
Source: Gene Ontology annotations
Aspect: cellular component
Evidence codes: IBA biological aspect of ancestor

Genes annotated directly: part of, IBA (6):
- DDB_G0271784 (hypothetical protein)
- DDB_G0278197 (hypothetical protein)
- DDB_G0278855 (hypothetical protein)
- DDB_G0287943 (hypothetical protein)
- DDB_G0288121 (hypothetical protein)
- DDB_G0290273 (hypothetical protein)

Further genes annotated to more specific terms (14):
eIF2b4, eIF2b2, DDB_G0274833, eIF2b1, eIF2b3, eIF2b5, DDB_G0292160, DDB_G0286707, DDB_G0279477, mapbpip, DDB_G0291948, DDB_G0288589, DDB_G0283567, DG1122

GO term: guanyl-nucleotide exchange factor complex
A protein complex that stimulates the exchange of guanyl nucleotides associated with a GTPase.
Identifier: GO:0032045
Parent terms: is a intracellular protein-containing complex
Child terms with annotated genes: eukaryotic translation initiation factor 2B complex (5); Ric1-Rgp1 guanyl-nucleotide exchange factor complex (2); Mon1-Ccz1 complex (2); Ragulator complex (5)
